# KEGG_PROSTATE_CANCER

Organism: Homo sapiens
Source: MSigDB 2026.2.Hs, KEGG legacy pathways

Prostate cancer. The identification of key molecular alterations in prostate-cancer cells implicates carcinogen defenses (GSTP1), growth-factor-signaling pathways (NKX3.1, PTEN, and p27), and androgens (AR) as critical determinants of the phenotype of prostate-cancer cells. Glutathione S-transferases (GSTP1) are detoxifying enzymes that catalyze conjunction of glutathione with harmful, electrophilic molecules, thereby protecting cells from carcinogenic factors. Cells of prostatic intraepithelial neoplasia, devoid of GSTP1, undergo genomic damage mediated by such carcinogens. NKX3.1, PTEN, and p27 regulate the growth and survival of prostate cells in the normal prostate. Inadequate levels of PTEN and NKX3.1 lead to a reduction in p27 levels and to increased proliferation and decreased apoptosis. After therapeutic reduction in the levels of testosterone and dihydrotestosterone, the emergence of androgen-independent prostate cancer has been associated with mutations in the androgen receptor (AR) that permit receptor activation by other ligands, increased expression of androgen receptors accompanying AR amplification, and ligand-independent androgen-receptor activation.

Members (89):
PIK3R1, SOS1, PIK3R5, BAD, FOXO1, MAP2K1, MTOR, IGF1R, CDKN1A, KLK3, CREBBP, CREB5, RELA, AKT3, FGFR2, PDGFD, PIK3CD, HSP90AB1, MAPK1, EP300, NRAS, PDPK1, NFKB1, NFKBIA, KRAS,
CTNNB1, GSTP1, TCF7, MAPK3, PDGFRA, CDK2, EGFR, CREB1, HSP90B1, BRAF, TGFA, RB1, CCNE1, EGF, CCNE2, PDGFC, PDGFRB, TCF7L2, CREB3L2, PIK3R3, IKBKB, AKT1, CREB3L1, PIK3R2, CDKN1B,
ARAF, SRD5A2, CCND1, HRAS, CREB3L3, CASP9, AR, CHUK, TCF7L1, ATF4, LEF1, INS, PTEN, GRB2, IGF1, E2F3, HSP90AA1, INSRR, PIK3CA, TP53, BCL2, CREB3, FGFR1, CREB3L4, ERBB2,
IKBKG, PIK3CB, E2F2, SOS2, E2F1, MDM2, PDGFB, PDGFA, MAP2K2, RAF1, PIK3CG, GSK3B, NKX3-1, AKT2

Exact source: hsa05215
